Organism: Homo sapiens
Source: Enrichr library Rummagene signatures
Set type: gene sets mined from supplementary tables of open-access papers
Resource: https://rummagene.com/

Labelled up (49):
ANKRA2, BAX, BTG2, CCNG1, CDKN1A, CTSF, DDB2, DDIT4, EPS8L2, F2R, FAS, FBXW7, FDXR, FGF13, GADD45A, GLS2, HEXIM1, HMOX1, IER3, IER5, IFI30, IL1A, IRAG2, MDM2, NDRG1,
NUPR1, PCNA, PERP, PHLDA3, PMM1, PPM1D, PROCR, PTPN14, RAD51C, RAP2B, RETSAT, RPS27L, RRAD, S100A4, SERPINB5, SFN, SLC7A11, TAX1BP3, TGFA, TM4SF1, TM7SF3, TNNI1, TRIB3, ZFP36L1

Gene list: PMC5364060-NIHMS808256-supplement-supp table1.xlsx-LS Pathways Up - Genes-P53 Pathways
Study: PMC5364060
